# dilated cardiomyopathy 1O

Organism: Rattus norvegicus
Source: Rat Genome Database disease ontology annotations
Evidence codes: ISO sequence orthology

A dilated cardiomyopathy that has material basis in mutation in the ABCC9 gene on chromosome 12p12.1.

Genes annotated directly (1):
- Abcc9 (ATP binding cassette subfamily C member 9): ISO from CTD; ISO from OMIM; ISO from ClinVar PMID:16199547

Identifier: DOID:0110451
Synonyms: CMD1O; dilated cardiomyopathy with ventricular tachycardia
Parent terms: is a monogenic disease; is a dilated cardiomyopathy
